Organism: Homo sapiens
Source: Orphanet rare diseases and associated genes

Associated genes (2):
- COL4A5 (collagen type IV alpha 5 chain): role in the phenotype, PMID:20951201
- COL4A6 (collagen type IV alpha 6 chain): role in the phenotype, PMID:20951201

Disease: X-linked Alport syndrome-diffuse leiomyomatosis
A rare renal disease characterized by the association of X-linked Alport syndrome (glomerular nephropathy, sensorineural deafness and ocular anomalies) and benign proliferation of visceral smooth muscle cells along the gastrointestinal, respiratory, and female genital tracts and clinically manifests with dysphagia, dyspnea, cough, stridor, postprandial vomiting, retrosternal or epigastric pain, recurrent pneumonia, and clitoral hypertrophy in females.
Identifier: ORPHA:1018
Parent terms: is a Alport syndrome; is a Partial deletion of the long arm of chromosome X syndrome
